Disease: nephronophthisis 12
Species: Homo sapiens
Database: Rat Genome Database disease ontology annotations
Description: A nephronophthisis that has material basis in homozygous or compound heterozygous mutation in the TTC21B gene on chromosome 2q24.
Identifier: DOID:0111119
Synonyms: NPHP12
Parent terms: is a Joubert syndrome; is a nephronophthisis
Evidence codes: IAGP association of genotype and phenotype

Genes annotated directly (1):
- TTC21B (tetratricopeptide repeat domain 21B): IAGP from ClinVar; IAGP from OMIM; IAGP from ClinVar PMID:17576681; 5 more
